# hemopoiesis

Organism: Homo sapiens
Source: Harmonizome dataset GO Biological Process Annotations 2023
Set type: biological process
Association: gene-biological process associations from curated gene annotations
Measurement: association by literature curation

The process whose specific outcome is the progression of the myeloid and lymphoid derived organ/tissue systems of the blood and other parts of the body over time, from formation to the mature structure. The site of hemopoiesis is variable during development, but occurs primarily in bone marrow or kidney in many adult vertebrates. (Gene Ontology, GO_0030097)

Genes (102):
- NOTCH4 (notch receptor 4)
- JAG1 (jagged canonical Notch ligand 1)
- PTPRC (protein tyrosine phosphatase receptor type C)
- LYN (LYN proto-oncogene, Src family tyrosine kinase)
- IL3 (interleukin 3)
- CEBPA (CCAAT enhancer binding protein alpha)
- KITLG (KIT ligand)
- BMP4 (bone morphogenetic protein 4)
- PDGFB (platelet derived growth factor subunit B)
- KAT6A (lysine acetyltransferase 6A)
- FGFR2 (fibroblast growth factor receptor 2)
- PRDX3 (peroxiredoxin 3)
- PRKX (protein kinase cAMP-dependent X-linked catalytic subunit)
- NCOA6 (nuclear receptor coactivator 6)
- CEBPB (CCAAT enhancer binding protein beta)
- CEBPE (CCAAT enhancer binding protein epsilon)
- TGFB2 (transforming growth factor beta 2)
- FLCN (folliculin)
- POFUT3 (protein O-fucosyltransferase 3)
- SBDS (SBDS ribosome maturation factor)
- ATF4 (activating transcription factor 4)
- LCK (LCK proto-oncogene, Src family tyrosine kinase)
- THPO (thrombopoietin)
- TOX (thymocyte selection associated high mobility group box)
- PINK1 (PTEN induced kinase 1)
- ARIH2 (ariadne RBR E3 ubiquitin protein ligase 2)
- HIPK1 (homeodomain interacting protein kinase 1)
- SFRP1 (secreted frizzled related protein 1)
- RASGRP4 (RAS guanyl releasing protein 4)
- YTHDF2 (YTH N6-methyladenosine RNA binding protein F2)
- ETV6 (ETS variant transcription factor 6)
- TMEM190 (transmembrane protein 190)
- FSTL3 (follistatin like 3)
- TP53 (tumor protein p53)
- INHBA (inhibin subunit beta A)
- LYL1 (LYL1 basic helix-loop-helix family member)
- ZFPM1 (zinc finger protein, FOG family member 1)
- DLL1 (delta like canonical Notch ligand 1)
- MFAP5 (microfibril associated protein 5)
- SNRK (SNF related kinase)
- PLEK (pleckstrin)
- SFRP2 (secreted frizzled related protein 2)
- AHSP (alpha hemoglobin stabilizing protein)
- PGM3 (phosphoglucomutase 3)
- FLT3 (fms related receptor tyrosine kinase 3)
- CDK13 (cyclin dependent kinase 13)
- FST (follistatin)
- TGFBR2 (transforming growth factor beta receptor 2)
- L3MBTL1 (L3MBTL histone methyl-lysine binding protein 1)
- CSF2 (colony stimulating factor 2)
- KMT2A (lysine methyltransferase 2A)
- MELK (maternal embryonic leucine zipper kinase)
- ASH2L (ASH2 like, histone lysine methyltransferase complex subunit)
- ZFP36L2 (ZFP36 like 2 zinc finger CCCH-type)
- KDR (kinase insert domain receptor)
- GLRX5 (glutaredoxin 5)
- KAT8 (lysine acetyltransferase 8)
- MECOM (MDS1 and EVI1 complex locus)
- TGFBR3 (transforming growth factor beta receptor 3)
- IL10 (interleukin 10)
- PLD4 (phospholipase D family member 4)
- TGFB1 (transforming growth factor beta 1)
- MIXL1 (Mix paired-like homeobox)
- CD34 (CD34 molecule)
- MKNK2 (MAPK interacting serine/threonine kinase 2)
- ARMC6 (armadillo repeat containing 6)
- RUNX3 (RUNX family transcription factor 3)
- WNT2B (Wnt family member 2B)
- KIRREL3 (kirre like nephrin family adhesion molecule 3)
- TAFAZZIN (tafazzin, phospholipid-lysophospholipid transacylase)
- NKX2-5 (NK2 homeobox 5)
- ZNF160 (zinc finger protein 160)
- IFI16 (interferon gamma inducible protein 16)
- KLF3 (KLF transcription factor 3)
- KIT (KIT proto-oncogene, receptor tyrosine kinase)
- FLT3LG (fms related receptor tyrosine kinase 3 ligand)
- TNFRSF13B (TNF receptor superfamily member 13B)
- CD164 (CD164 molecule)
- EPOR (erythropoietin receptor)
- RTKN2 (rhotekin 2)
- TEK (TEK receptor tyrosine kinase)
- PBXIP1 (PBX homeobox interacting protein 1)
- RUNX2 (RUNX family transcription factor 2)
- EVI2B (ecotropic viral integration site 2B)
- TET2 (tet methylcytosine dioxygenase 2)
- WNT10B (Wnt family member 10B)
- SH2B3 (SH2B adaptor protein 3)
- NOTCH2 (notch receptor 2)
- PRRC2C (proline rich coiled-coil 2C)
- YJEFN3 (YjeF N-terminal domain containing 3)
- MYB (MYB proto-oncogene, transcription factor)
- MEIS1 (Meis homeobox 1)
- TIRAP (TIR domain containing adaptor protein)
- BMI1 (BMI1 proto-oncogene, polycomb ring finger)
- CSF1R (colony stimulating factor 1 receptor)
- IL7R (interleukin 7 receptor)
- RRAS (RAS related)
- OGT (O-linked N-acetylglucosamine (GlcNAc) transferase)
- TAL1 (TAL bHLH transcription factor 1, erythroid differentiation factor)
- WNT5A (Wnt family member 5A)
- RUNX1 (RUNX family transcription factor 1)
- ZBTB16 (zinc finger and BTB domain containing 16)

Link: http://amigo.geneontology.org/amigo/term/GO_0030097
